# Low self-esteem

Organism: Homo sapiens
Source: DisGeNET, all sources
Class: Finding

Score 0.1 to 0.3 (10):
- GABRA1 (gamma-aminobutyric acid type A receptor subunit alpha1)
- GABRB3 (gamma-aminobutyric acid type A receptor subunit beta3)
- GABRG2 (gamma-aminobutyric acid type A receptor subunit gamma2)
- IRF6 (interferon regulatory factor 6)
- MSX1 (msh homeobox 1)
- NECTIN1 (nectin cell adhesion molecule 1)
- SLC2A1 (solute carrier family 2 member 1)
- TP63 (tumor protein p63)
- JRK (Jrk helix-turn-helix protein)
- CACNA1H (calcium voltage-gated channel subunit alpha1 H)

UMLS: C0679136
